Organism: Homo sapiens
Source: Harmonizome dataset GO Biological Process Annotations 2015
Set type: biological process

Genes (8):
EYA1, FGFR1, GAS1, HOXA1, PRKRA, SALL1, TBX1, TWIST1

Set: outer ear morphogenesis
The process in which the anatomical structures of the outer ear are generated and organized. The outer ear is the part of the ear external to the tympanum (eardrum). It consists of a tube (the external auditory meatus) that directs sound waves on to the tympanum, and may also include the external pinna, which extends beyond the skull. (Gene Ontology, GO_0042473)
Link: http://amigo.geneontology.org/amigo/term/GO:0042473
